# lornoxicam pharmacodynamics pathway

Organism: Homo sapiens
Source: Rat Genome Database Pathway Ontology annotations
Evidence codes: EXP inferred from experiment

The pathway of lornoxicam-target interaction and of the biochemical or physiological responses to drug. The drug is used to relieve various types of pain. Genetic variations can cause differences in the response of the organism to the drug.

Genes annotated directly: EXP from SMPDB (29):
CBR1, CYP4F8, AKR1C3, GGT1, CYP2E1, GPX1, PTGS2, PTGDS, ALOX5, CYP2J2, CYP4F3, PTGES, CYP4A11, PTGIS, CYP2U1, TBXAS1, PLA2G4B, ALOX12B, CYP2B6, ALOX15, PTGS1, CYP4F2, ALOX15B, ALOX12, PRXL2B,
CYP2C8, EPHX2, LTA4H, LTC4S

Identifier: PW:0002350
Parent terms: is a lornoxicam drug pathway
